Gene list: carotid artery disease
Species: Homo sapiens
Database: Harmonizome dataset GWASdb SNP-Disease Associations
Link: http://jjwanglab.org/gwasdb/gwasdb2/gwasdb2/go_trait/DOID:3407
Set type: disease
Association: gene-disease associations by manual GWAS curation
Measurement: genetic association by data aggregation from genome-wide association and other genetic association studies

Genes (25):
RYR3, ZNF618, TGFBR2, GRM8, FLVCR1, PREX1, VPS37A, MAST4, GPC6, CNTN4, CNTNAP5, MEF2C, SLC9A9, TNR, GPATCH2L, COL8A1, TLE1, SYNE1, DPP10, C8orf34, EXOC4, FAM120A2P, CTDSPL, SAMD12, MAGI1
